Set: PMC2233890__F4
Species: Homo sapiens
Database: Harmonizome dataset PFOCR Pathway Figure Associations 2023
Description: Multiple ERK scaffold regulate growth factor and adhesion signaling (Pathway Figure Optical Character Recognition, )
Study: PMC2233890
Link: https://pfocr.wikipathways.org/figures/PMC2233890__F4.html
Set type: pathway

Genes (7):
ELK1, CDC42, ARF3, ARF1, ARF6, ARF5, PEA15
